decreased circulating interleukin-17 level
Mus musculus, Mouse Genome Informatics, Mammalian Phenotype annotations of single-gene genotypes

reduction in the amount in the blood of a proinflammatory cytokine produced primarily by T-cells or their precursors

Identifier: MP:0008615
Synonyms: decreased circulating IL-17 level; decreased circulating IL17 level; reduced circulating IL-17 level; reduced circulating IL17 level
Parent terms: is a abnormal circulating interleukin-17 level; is a decreased circulating interleukin level

Genes whose perturbation gives this phenotype (4):
- Zranb1 (zinc finger, RAN-binding domain containing 1): Zranb1<tm1d(EUCOMM)Hmgu>/Zranb1<tm1d(EUCOMM)Hmgu> PMID:26808229
- Clec7a (C-type lectin domain family 7, member a): Clec7a<tm1Gdb>/Clec7a<tm1Gdb> PMID:22038916
- Clec4e (C-type lectin domain family 4, member e): Clec4e<tm1Tks>/Clec4e<tm1Tks> PMID:23602766
- Clec4d (C-type lectin domain family 4, member d): Clec4d<tm1.1Shoy>/Clec4d<tm1.1Shoy> PMID:23602766
